Relations of Homo sapiens MBNL3 in MSigDB transcription factor motif sets, through Pathway Commons

MBNL3 has its expression controlled by PAX4; STAT5A.